Organism: Rattus norvegicus
Source: Alliance of Genome Resources disease annotations
Evidence codes: IEA electronic annotation

Associated genes (1):
- Slc2a1 (solute carrier family 2 member 1): implicated via orthology, IEA based on SLC2A1 (Hsa)

Disease: myelomeningocele
A spina bifida characterized by protrusion of the spinal cord through an opening, covered by meningeal membranes.
Identifier: DOID:0060326
Synonyms: acquired meningomyelocele; acquired meningomyeloceles; Acquired Myelomeningocele; acquired myelomeningoceles; meningomyelocele; Meningomyeloceles
Parent terms: is a spina bifida; is a neural tube defect; is a spinal cord disease
